NONHSAG023002
Homo sapiens, miEAA, NPInter mature

microRNAs (33):
- hsa-miR-125b-5p
- hsa-miR-655-3p
- hsa-miR-199a-5p
- hsa-miR-3129-5p
- hsa-miR-129-5p
- hsa-miR-330-3p
- hsa-miR-410-3p
- hsa-miR-425-5p
- hsa-miR-141-3p
- hsa-miR-23c
- hsa-miR-374c-5p
- hsa-miR-1251-5p
- hsa-miR-129-2-3p
- hsa-miR-4319
- hsa-miR-10b-3p
- hsa-miR-200a-5p
- hsa-miR-409-5p
- hsa-miR-212-5p
- hsa-miR-6835-3p
- hsa-miR-144-3p
- hsa-miR-424-5p
- hsa-miR-371a-3p
- hsa-miR-744-3p
- hsa-miR-103a-2-5p
- hsa-miR-342-3p
- hsa-miR-132-3p
- hsa-miR-10a-3p
- hsa-miR-199b-5p
- hsa-miR-23b-3p
- hsa-miR-23a-3p
- hsa-miR-125a-3p
- hsa-miR-186-3p
- hsa-miR-130a-3p
